ARGLU1 (Homo sapiens): relations recorded in curated interaction databases

ARGLU1 interacts with AAMP (BioGRID) [PMID 35271311]; ACAD10 (IntAct) [PMID 30698747]; ACIN1 (BioGRID) [PMID 33961781]; ALG5 (IntAct) [PMID 30698747]; ALKBH5 (IntAct) [PMID 30698747]; ANKRD50 (BioGRID) [PMID 33961781]; APP (BioGRID) [PMID 21832049]; ARL6IP4 (IntAct) [PMID 30698747]; BCLAF1 (IntAct/BioGRID) [PMID 30698747, 33961781]; BEX1 (BioGRID) [PMID 33961781]; BMI1 (IntAct/BioGRID) [PMID 34316702]; BRD3 (IntAct/BioGRID) [PMID 30698747, 31753913]; BRD4 (BioGRID) [PMID 32416067]; BTRC (BioGRID) [PMID 37689310]; BUD13 (IntAct) [PMID 30698747]; C12orf43 (IntAct) [PMID 30698747]; C1QBP (IntAct) [PMID 30698747]; C1orf131 (IntAct) [PMID 30698747]; CASC3 (BioGRID) [PMID 33961781]; CCDC137 (IntAct) [PMID 30698747]; CCDC59 (IntAct) [PMID 30698747]; CCDC9 (BioGRID) [PMID 33961781]; CCNF (BioGRID) [PMID 36114006]; CCNL1 (IntAct) [PMID 30698747]; CCNQ (IntAct) [PMID 30698747].
ARGLU1 interacts with CD151 (BioGRID) [PMID 35271311]; CDC5L (IntAct/BioGRID) [PMID 20467437]; CDH1 (BioGRID) [PMID 25468996]; CDK10 (IntAct) [PMID 30698747]; CDK2 (BioGRID) [PMID 21319273]; CDKN2A (BioGRID) [PMID 35271311]; CENPA (BioGRID) [PMID 35271311]; CENPT (IntAct) [PMID 30698747]; CHERP (IntAct/BioGRID) [PMID 22365833]; CHMP4B (BioGRID) [PMID 31586073]; CIR1 (IntAct) [PMID 30698747]; CIT (BioGRID) [PMID 31586073]; CLASRP (IntAct) [PMID 30698747]; CLK3 (BioGRID) [PMID 33961781]; CLU (IntAct) [PMID 31413325]; COMMD1 (BioGRID) [PMID 35271311]; COMMD2 (BioGRID) [PMID 35271311]; COMMD4 (BioGRID) [PMID 35271311]; COMMD6 (BioGRID) [PMID 35271311]; COP1 (BioGRID) [PMID 37689310]; CSNK2B (BioGRID) [PMID 35271311]; CUL7 (BioGRID) [PMID 24711643, 31343991]; CWC22 (IntAct) [PMID 30698747]; CWC25 (IntAct) [PMID 30698747]; CXCL6 (BioGRID) [PMID 33961781].
ARGLU1 interacts with CYCS (BioGRID) [PMID 33961781]; DCAF10 (BioGRID) [PMID 37689310]; DCK (IntAct) [PMID 30698747]; DDB1 (BioGRID) [PMID 35271311]; DDX21 (BioGRID) [PMID 35271311]; DEK (IntAct) [PMID 30698747]; DET1 (BioGRID) [PMID 37689310]; DHX9 (BioGRID) [PMID 35271311]; DISC1 (IntAct) [PMID 31413325]; DKC1 (BioGRID) [PMID 35271311]; DNAJA3 (BioGRID) [PMID 33957083]; DNAJB3 (BioGRID) [PMID 33957083]; DNAJB4 (BioGRID) [PMID 33957083]; DPM2 (BioGRID) [PMID 33961781]; DYNLT1 (BioGRID) [PMID 26638075]; ECT2 (BioGRID) [PMID 31586073]; EED (BioGRID) [PMID 24457600, 37689310]; ELAVL1 (BioGRID) [PMID 19322201]; ESR1 (IntAct/BioGRID) [PMID 31527615]; EWSR1 (BioGRID) [PMID 24999758]; EZH1 (BioGRID) [PMID 33961781]; EZH2 (BioGRID) [PMID 36517590]; FAM133B (IntAct) [PMID 30698747]; FAM32A (IntAct) [PMID 30698747]; FGFR1 (IntAct/BioGRID) [PMID 31980649].
ARGLU1 interacts with FOLR1 (BioGRID) [PMID 34185411]; FOXO1 (BioGRID) [PMID 36964488]; FRMD4B (IntAct) [PMID 30698747]; FUS (IntAct) [PMID 30698747]; GAGE5 (BioGRID) [PMID 33961781]; GLUL (BioGRID) [PMID 35271311]; GNL3 (BioGRID) [PMID 35271311]; GPALPP1 (BioGRID) [PMID 33961781]; GPR22 (IntAct) [PMID 30698747]; H2AJ (BioGRID) [PMID 33961781]; H4C1 (BioGRID) [PMID 30804502]; H4C11 (BioGRID) [PMID 30804502]; H4C12 (BioGRID) [PMID 30804502]; H4C13 (BioGRID) [PMID 30804502]; H4C14 (BioGRID) [PMID 30804502]; H4C15 (BioGRID) [PMID 30804502]; H4C16 (BioGRID) [PMID 30804502]; H4C2 (BioGRID) [PMID 30804502]; H4C3 (BioGRID) [PMID 30804502]; H4C4 (BioGRID) [PMID 30804502]; H4C5 (BioGRID) [PMID 30804502]; H4C6 (BioGRID) [PMID 30804502]; H4C8 (BioGRID) [PMID 30804502]; H4C9 (BioGRID) [PMID 30804502]; HAPSTR1 (BioGRID) [PMID 33660365].
ARGLU1 interacts with HAX1 (BioGRID) [PMID 32877691]; HERC2 (BioGRID) [PMID 29511261]; HEXIM1 (IntAct) [PMID 30698747]; HIRIP3 (IntAct) [PMID 30698747]; HMGB1 (IntAct) [PMID 30698747]; HMGB3 (IntAct) [PMID 30698747]; HNRNPA3 (IntAct) [PMID 30698747]; HNRNPL (BioGRID) [PMID 35271311]; HOXA10 (IntAct) [PMID 30698747]; HOXB9 (IntAct) [PMID 30698747]; HSF1 (BioGRID) [PMID 36339263]; HSPA8 (IntAct/BioGRID) [PMID 29568061]; HSPA9 (IntAct/BioGRID) [PMID 30021884]; IFI27L1 (BioGRID) [PMID 33961781]; IFI6 (BioGRID) [PMID 33961781]; IK (IntAct/BioGRID) [PMID 30021884]; IKBKG (IntAct/BioGRID) [PMID 20098747]; IL26 (BioGRID) [PMID 33961781]; IWS1 (IntAct) [PMID 30698747]; JMJD6 (IntAct/BioGRID) [PMID 28514442, 30698747, 33961781]; JPH3 (BioGRID) [PMID 33961781]; JUN (IntAct) [PMID 25609649]; KBTBD6 (IntAct) [PMID 30698747]; KIF14 (BioGRID) [PMID 31586073]; KIF20A (BioGRID) [PMID 31586073].
ARGLU1 interacts with KIF23 (BioGRID) [PMID 31586073]; KRTAP19-7 (BioGRID) [PMID 33961781]; LCORL (IntAct) [PMID 30698747]; LYN (IntAct/BioGRID) [PMID 31980649]; MAD2L1 (IntAct) [PMID 30698747]; MALL (BioGRID) [PMID 33961781]; MAX (IntAct) [PMID 30698747]; MCM10 (IntAct) [PMID 30698747]; MEAF6 (IntAct) [PMID 30698747]; METTL17 (BioGRID) [PMID 32877691]; MLLT3 (IntAct) [PMID 30698747]; MNAT1 (IntAct) [PMID 30698747]; MRPL18 (IntAct) [PMID 30698747]; MRPL30 (IntAct) [PMID 30698747]; MRPL34 (IntAct) [PMID 30698747]; MRPL35 (IntAct) [PMID 30698747]; MRPL48 (IntAct) [PMID 30698747]; MRPL52 (IntAct) [PMID 30698747]; MRPL57 (IntAct) [PMID 30698747]; MRRF (BioGRID) [PMID 32877691]; MTCH1 (BioGRID) [PMID 32877691]; MTCH2 (BioGRID) [PMID 32877691]; MYC (BioGRID) [PMID 35013218]; MYCN (BioGRID) [PMID 35013218]; NANOG (BioGRID) [PMID 26687479].
ARGLU1 interacts with NCBP2 (IntAct) [PMID 30698747, 32960270]; NCBP3 (IntAct/BioGRID) [PMID 32960270, 33961781]; NCOA5 (IntAct) [PMID 30698747]; NHP2 (IntAct/BioGRID) [PMID 30698747, 35271311]; NIFK (IntAct/BioGRID) [PMID 26186194, 28514442]; NKAP (IntAct) [PMID 30698747]; NKAPD1 (IntAct) [PMID 30698747]; NKX2-4 (IntAct) [PMID 30698747]; NOLC1 (BioGRID) [PMID 35271311]; NOP10 (IntAct) [PMID 30698747]; NPM3 (BioGRID) [PMID 26344197]; NR2C2 (BioGRID) [PMID 30463901]; NTRK1 (BioGRID) [PMID 25921289]; NUP43 (BioGRID) [PMID 37689310]; PCBP1 (BioGRID) [PMID 27684187]; PEBP1 (IntAct/BioGRID) [PMID 31980649]; PHF10 (IntAct) [PMID 30698747]; PHRF1 (IntAct) [PMID 30698747]; PIAS2 (IntAct) [PMID 30698747]; PLEKHH1 (IntAct) [PMID 30698747]; PNN (BioGRID) [PMID 33961781]; POC5 (IntAct) [PMID 35709258]; POLR1E (IntAct) [PMID 30698747]; POLR1G (IntAct) [PMID 30698747]; PPHLN1 (IntAct) [PMID 30698747].
ARGLU1 interacts with PRC1 (BioGRID) [PMID 31586073]; PRMT5 (IntAct/BioGRID) [PMID 22365833]; PRPF18 (IntAct) [PMID 30698747]; PRPF38B (IntAct) [PMID 30698747]; PRPF40B (IntAct) [PMID 30698747]; PSENEN (BioGRID) [PMID 33961781]; PTPRR (IntAct/BioGRID) [PMID 31980649]; PUF60 (IntAct/BioGRID) [PMID 26344197, 30698747, 33961781]; QKI (IntAct) [PMID 30698747]; RAD18 (BioGRID) [PMID 31076518]; RALY (IntAct) [PMID 30698747]; RANBP2 (BioGRID) [PMID 35271311]; RBBP7 (BioGRID) [PMID 37689310]; RBM22 (IntAct/BioGRID) [PMID 30698747, 33961781]; RBM48 (IntAct) [PMID 30698747]; RBM5 (IntAct) [PMID 30698747]; RIPK1 (IntAct/BioGRID) [PMID 31980649]; RNF113A (BioGRID) [PMID 35819319]; RP9 (IntAct) [PMID 30698747]; RPL14 (IntAct/BioGRID) [PMID 26186194, 28514442]; RPL37A (IntAct) [PMID 30698747]; RPL5 (BioGRID) [PMID 35271311]; RPUSD2 (IntAct) [PMID 30698747]; RRP1 (IntAct) [PMID 30698747]; RSL1D1 (BioGRID) [PMID 35271311].
ARGLU1 interacts with RSRC2 (IntAct) [PMID 30698747]; RUNX1 (IntAct) [PMID 35914814]; SAA1 (BioGRID) [PMID 33961781]; SAP18 (BioGRID) [PMID 33961781]; SDHAP2 (BioGRID) [PMID 33961781]; SEC63 (BioGRID) [PMID 33957083]; SERF2 (BioGRID) [PMID 33961781]; SF3A2 (IntAct/BioGRID) [PMID 17332742]; SGO1 (IntAct) [PMID 30698747]; SH3BGRL (BioGRID) [PMID 33961781]; SLC16A11 (IntAct) [PMID 28666119]; SLITRK2 (BioGRID) [PMID 33961781]; SMC1A (BioGRID) [PMID 35271311]; SMU1 (IntAct) [PMID 30698747]; SNIP1 (BioGRID) [PMID 30404004]; SNRNP27 (IntAct/BioGRID) [PMID 26344197, 30698747]; SNRNP70 (BioGRID) [PMID 26344197, 29802200]; SNRPA (IntAct) [PMID 30698747]; SNRPA1 (BioGRID) [PMID 33961781]; SNRPC (IntAct/BioGRID) [PMID 30698747, 33961781]; SRFBP1 (IntAct) [PMID 30698747]; SRPK1 (IntAct/BioGRID) [PMID 23602568]; SRPK2 (IntAct/BioGRID) [PMID 22365833, 23602568, 33961781]; SRSF1 (BioGRID) [PMID 33961781]; SRSF11 (BioGRID) [PMID 26344197].
ARGLU1 interacts with SRSF4 (BioGRID) [PMID 33961781]; SRSF7 (BioGRID) [PMID 33961781]; SSB (BioGRID) [PMID 35271311]; SUB1 (BioGRID) [PMID 26344197]; SUPT4H1 (IntAct) [PMID 30698747]; SYF2 (IntAct) [PMID 30698747]; TCEAL7 (BioGRID) [PMID 33961781]; TCTE1 (IntAct) [PMID 26638075]; TDP2 (IntAct) [PMID 30698747]; THOC7 (IntAct) [PMID 30698747]; THYN1 (IntAct) [PMID 30698747]; TMA16 (IntAct) [PMID 30698747]; TMEM132A (IntAct/BioGRID) [PMID 26496610]; TMSB4Y (BioGRID) [PMID 33961781]; TP53 (BioGRID) [PMID 32807901]; TPX2 (BioGRID) [PMID 33961781]; TSSC4 (IntAct) [PMID 30698747]; U2AF2 (IntAct) [PMID 30698747]; UBE2O (BioGRID) [PMID 36273042]; UBE2V2 (BioGRID) [PMID 33961781]; UBR5 (BioGRID) [PMID 31365120]; UQCR11 (BioGRID) [PMID 33961781]; VANGL1 (BioGRID) [PMID 33961781]; VANGL2 (BioGRID) [PMID 33961781]; WAC (IntAct) [PMID 30698747].
ARGLU1 interacts with WBP4 (IntAct/BioGRID) [PMID 28838205]; WTAP (IntAct) [PMID 30698747]; YJU2 (IntAct) [PMID 30698747]; YTHDC1 (IntAct) [PMID 30698747]; ZC3H14 (BioGRID) [PMID 33961781]; ZC3H18 (BioGRID) [PMID 29298432]; ZCCHC10 (IntAct/BioGRID) [PMID 22365833, 30698747]; ZRANB1 (BioGRID) [PMID 35944360].